# CEP120

Organism: Homo sapiens
Source: Harmonizome dataset Pathway Commons Protein-Protein Interactions
Set type: interacting protein
Association: protein-protein associations from low-throughput or high-throughput protein-protein interaction data
Measurement: association by data aggregation

centrosomal protein 120kDa. This gene encodes a protein that functions in the microtubule-dependent coupling of the nucleus and the centrosome. A similar protein in mouse plays a role in both interkinetic nuclear migration, which is a characteristic pattern of nuclear movement in neural progenitors, and in neural progenitor self-renewal. Mutations in this gene are predicted to result in neurogenic defects. Alternative splicing results in multiple transcript variants. [provided by RefSeq, Oct 2009] (NCBI Entrez Gene Database, 153241)

Genes (4):
- NRF1 (nuclear respiratory factor 1)
- SPICE1 (spindle and centriole associated protein 1)
- STAT3 (signal transducer and activator of transcription 3)
- UBC (ubiquitin C)

Link: http://www.ncbi.nlm.nih.gov/gene/153241
